Organism: Homo sapiens
Source: Probes & Drugs

Targets (4):
- HTR2A (5-hydroxytryptamine receptor 2A): cellular pActivity 6.3
- SLC6A2 (solute carrier family 6 member 2): biochemical pActivity 5.25
- SLC6A3 (solute carrier family 6 member 3): biochemical pActivity 5.67
- SLC6A4 (solute carrier family 6 member 4): biochemical pActivity 7.35

Compound: PD216999
